Organism: Mus musculus
Source: MSigDB 2026.2.Mm, GO biological process

Members (100):
- Glrx (glutaredoxin)
- Trim60 (tripartite motif-containing 60)
- Nod2 (nucleotide-binding oligomerization domain containing 2)
- Trem2 (triggering receptor expressed on myeloid cells 2)
- Zc3h12a (zinc finger CCCH type containing 12A)
- Trim15 (tripartite motif-containing 15)
- Lrrc19 (leucine rich repeat containing 19)
- Ppm1b (protein phosphatase 1B, magnesium dependent, beta isoform)
- Cpne1 (copine I)
- Eda (ectodysplasin-A)
- Rbck1 (RanBP-type and C3HC4-type zinc finger containing 1)
- Rc3h1 (RING CCCH (C3H) domains 1)
- Il18r1 (interleukin 18 receptor 1)
- Tnfrsf11a (tumor necrosis factor receptor superfamily, member 11a, NFKB activator)
- Sash1 (SAM and SH3 domain containing 1)
- Vcp (valosin containing protein)
- Nlrp3 (NLR family, pyrin domain containing 3)
- Phb2 (prohibitin 2)
- Ifi35 (interferon-induced protein 35)
- Rassf2 (Ras association (RalGDS/AF-6) domain family member 2)
- Trim26 (tripartite motif-containing 26)
- Mkrn2 (makorin, ring finger protein, 2)
- Uaca (uveal autoantigen with coiled-coil domains and ankyrin repeats)
- Hdac7 (histone deacetylase 7)
- Edaradd (EDAR associated via death domain)
- C1qtnf3 (C1q and tumor necrosis factor related protein 3)
- Adgrg3 (adhesion G protein-coupled receptor G3)
- Nfkbia (nuclear factor of kappa light polypeptide gene enhancer in B cells inhibitor, alpha)
- Cd86 (CD86 antigen)
- Akip1 (A kinase interacting protein 1)
- Adipor1 (adiponectin receptor 1)
- Peli1 (pellino 1)
- Edn1 (endothelin 1)
- Grem1 (gremlin 1, DAN family BMP antagonist)
- Ager (advanced glycosylation end product-specific receptor)
- Ripk1 (receptor (TNFRSF)-interacting serine-threonine kinase 1)
- Rtkn2 (rhotekin 2)
- Calr (calreticulin)
- Trim21 (tripartite motif-containing 21)
- Rps3 (ribosomal protein S3)
- Spi1 (Spi-1 proto-oncogene)
- Sharpin (SHANK-associated RH domain interacting protein)
- Crebbp (CREB binding protein)
- Edar (ectodysplasin-A receptor)
- Ago1 (argonaute RISC catalytic subunit 1)
- Lime1 (Lck interacting transmembrane adaptor 1)
- Laptm5 (lysosomal-associated protein transmembrane 5)
- Tcim (transcriptional and immune response regulator)
- Ddx3x (DEAD box helicase 3, X-linked)
- Eif2ak2 (eukaryotic translation initiation factor 2-alpha kinase 2)
- Ccl19 (C-C motif chemokine ligand 19)
- Bcl3 (B cell leukemia/lymphoma 3)
- Nol3 (nucleolar protein 3 (apoptosis repressor with CARD domain))
- Ago3 (argonaute RISC catalytic subunit 3)
- Trim44 (tripartite motif-containing 44)
- Nr3c2 (nuclear receptor subfamily 3, group C, member 2)
- Ank3 (ankyrin 3, epithelial)
- Tnfsf14 (tumor necrosis factor (ligand) superfamily, member 14)
- Capn1 (calpain 1)
- Foxj1 (forkhead box J1)
- Tnf (tumor necrosis factor)
- Traf1 (TNF receptor-associated factor 1)
- Sphk1 (sphingosine kinase 1)
- Phb1 (prohibitin 1)
- Terf2ip (telomeric repeat binding factor 2, interacting protein)
- Il1b (interleukin 1 beta)
- Trip6 (thyroid hormone receptor interactor 6)
- Uxt (ubiquitously expressed prefoldin like chaperone)
- Actn4 (actinin alpha 4)
- Ptp4a3 (protein tyrosine phosphatase 4a3)
- Tnfsf11 (tumor necrosis factor (ligand) superfamily, member 11)
- Dab2ip (disabled 2 interacting protein)
- Nlrc3 (NLR family, CARD domain containing 3)
- Map3k7 (mitogen-activated protein kinase kinase kinase 7)
- Ndufc2 (NADH:ubiquinone oxidoreductase subunit C2)
- Trim55 (tripartite motif-containing 55)
- Nlrp12 (NLR family, pyrin domain containing 12)
- Nod1 (nucleotide-binding oligomerization domain containing 1)
- Pycard (PYD and CARD domain containing)
- Trim56 (tripartite motif-containing 56)
- Birc3 (baculoviral IAP repeat-containing 3)
- Nmi (N-myc (and STAT) interactor)
- Pdcd4 (programmed cell death 4)
- Cyld (CYLD lysine 63 deubiquitinase)
- Adissp (adipose secreted signaling protein)
- Fbxw11 (F-box and WD-40 domain protein 11)
- Tek (TEK receptor tyrosine kinase)
- Rc3h2 (ring finger and CCCH-type zinc finger domains 2)
- Birc2 (baculoviral IAP repeat-containing 2)
- Hmgb1 (high mobility group box 1)
- Ptpn22 (protein tyrosine phosphatase, non-receptor type 22 (lymphoid))
- C1qtnf4 (C1q and tumor necrosis factor related protein 4)
- Havcr2 (hepatitis A virus cellular receptor 2)
- Smpd3 (sphingomyelin phosphodiesterase 3, neutral)
- Ppm1a (protein phosphatase 1A, magnesium dependent, alpha isoform)
- Litaf (LPS-induced TN factor)
- Il18 (interleukin 18)
- Rela (Rela proto-oncogene, NFKB subunit)
- Ccn3 (cellular communication network factor 3)
- App (amyloid beta precursor protein)

Gene list: GOBP_REGULATION_OF_NON_CANONICAL_NF_KAPPAB_SIGNAL_TRANSDUCTION
regulation of non-canonical NF-kappaB signal transduction
Exact source: GO:1901222
